# abnormal meninges morphology

Organism: Mus musculus (genes given as human orthologs)
Source: Harmonizome dataset MPO Gene-Phenotype Associations
Set type: phenotype
Association: gene-phenotype associations from phenotyping studies of knockout mice
Measurement: association by various assays depending on phenotype

any structural anomaly in any of the membranes covering the spinal cord and brain, including the dura mater (external), arachnoid (middle), and pia mater (internal) (Mammalian Phenotype Ontology, MP_0005623)

Genes (9):
- COL4A1 (collagen type IV alpha 1 chain)
- FLI1 (Fli-1 proto-oncogene, ETS transcription factor)
- GLRB (glycine receptor beta)
- PRF1 (perforin 1)
- LAMC1 (laminin subunit gamma 1)
- FOXC1 (forkhead box C1)
- HYDIN (HYDIN axonemal central pair apparatus protein)
- PSEN1 (presenilin 1)
- HIC1 (HIC ZBTB transcriptional repressor 1)

Link: http://www.informatics.jax.org/searches/Phat.cgi?id=MP:0005623
